Compound: GSK-J4
Species: Homo sapiens
Database: Probes & Drugs

Targets (12):
- KDM2B (lysine demethylase 2B): biochemical pActivity 5.68
- KDM3A (lysine demethylase 3A): biochemical pActivity 5.07
- KDM3B (lysine demethylase 3B): biochemical pActivity 5.16
- KDM4A (lysine demethylase 4A): biochemical pActivity 5.12
- KDM4B (lysine demethylase 4B): biochemical pActivity 5.42
- KDM4C (lysine demethylase 4C): biochemical pActivity 5.26; cellular pActivity 5.14
- KDM5B (lysine demethylase 5B): inhibitor; biochemical pActivity 5.01
- KDM5C (lysine demethylase 5C): inhibitor; biochemical pActivity 4.82
- KDM6A (lysine demethylase 6A): inhibitor; biochemical pActivity 5.18
- KDM6B (lysine demethylase 6B): inhibitor; biochemical pActivity 5.07; cellular pActivity 5.51
- PHF8 (PHD finger protein 8): biochemical pActivity 5.38
- TET1 (tet methylcytosine dioxygenase 1): cellular pActivity 4.8
